phosphatidylinositol phosphate 5-phosphatase activity
Homo sapiens, Gene Ontology annotations

Catalysis of the removal of the 5-phosphate group of a phosphatidylinositol phosphate.

Identifier: GO:0034595
Synonyms: phosphoinositide 5-phosphatase activity; polyphosphoinositol lipid 5-phosphatase activity
Parent terms: is a phosphatidylinositol phosphate phosphatase activity
Child terms with annotated genes: phosphatidylinositol-4,5-bisphosphate 5-phosphatase activity (9); phosphatidylinositol-3,4,5-trisphosphate 5-phosphatase activity (10); phosphatidylinositol-3,5-bisphosphate 5-phosphatase activity (7); phosphatidylinositol-5-phosphate phosphatase activity (2)
Aspect: molecular function
Evidence codes: IDA direct assay; IMP mutant phenotype; ISS sequence or structural similarity

Genes annotated directly (3):
- INPP5K (inositol polyphosphate-5-phosphatase K): enables, IMP PMID:18774950
- SYNJ1 (synaptojanin 1): enables, ISS
- INPP5F (inositol polyphosphate-5-phosphatase F): enables, IDA PMID:11274189

Shown not to apply (1):
- INPP5F : enables, IDA PMID:25869669

Further genes annotated to more specific terms (11):
INPP5E, PTPMT1, INPPL1, PTPRQ, OCRL, INPP5B, FIG4, SYNJ2, INPP5D, PIKFYVE, INPP5J
